# divergent

Organism: Homo sapiens
Source: Harmonizome dataset GeneRIF Biological Term Annotations
Set type: biological term
Association: gene-biological term associations from literature-supported statements describing functions of genes
Measurement: association by literature curation

Genes (148):
- ADAM12 (ADAM metallopeptidase domain 12)
- AGER (advanced glycosylation end-product specific receptor)
- AGO2 (argonaute RISC catalytic component 2)
- AGR2 (anterior gradient 2, protein disulphide isomerase family member)
- AGTR2 (angiotensin II receptor type 2)
- ALKBH2 (alkB homolog 2, alpha-ketoglutarate dependent dioxygenase)
- ALKBH3 (alkB homolog 3, alpha-ketoglutarate dependent dioxygenase)
- ANK2 (ankyrin 2)
- ATOX1 (antioxidant 1 copper chaperone)
- ATXN3 (ataxin 3)
- BAK1 (BCL2 antagonist/killer 1)
- BCL2 (BCL2 apoptosis regulator)
- BSG (basigin (Ok blood group))
- CAV1 (caveolin 1)
- CCNB1IP1 (cyclin B1 interacting protein 1)
- CCR5 (C-C motif chemokine receptor 5)
- CDH1 (cadherin 1)
- CDX2 (caudal type homeobox 2)
- CGA (glycoprotein hormones, alpha polypeptide)
- CHRM3 (cholinergic receptor muscarinic 3)
- CLDN1 (claudin 1)
- CLDN3 (claudin 3)
- CLDN4 (claudin 4)
- CLDN5 (claudin 5)
- CLDN7 (claudin 7)
- CNTF (ciliary neurotrophic factor)
- CRHR1 (corticotropin releasing hormone receptor 1)
- CRHR2 (corticotropin releasing hormone receptor 2)
- CRY1 (cryptochrome circadian regulator 1)
- CX3CR1 (C-X3-C motif chemokine receptor 1)
- CXCL12 (C-X-C motif chemokine ligand 12)
- CXCL5 (C-X-C motif chemokine ligand 5)
- CXCR4 (C-X-C motif chemokine receptor 4)
- CYB5A (cytochrome b5 type A)
- DES (desmin)
- DHRS2 (dehydrogenase/reductase 2)
- EGFR (epidermal growth factor receptor)
- EPAS1 (endothelial PAS domain protein 1)
- ESR1 (estrogen receptor 1)
- FLNA (filamin A)
- FLT3 (fms related receptor tyrosine kinase 3)
- FRS2 (fibroblast growth factor receptor substrate 2)
- FRS3 (fibroblast growth factor receptor substrate 3)
- FSHB (follicle stimulating hormone subunit beta)
- GABPA (GA binding protein transcription factor subunit alpha)
- GDF15 (growth differentiation factor 15)
- GKN1 (gastrokine 1)
- GKN2 (gastrokine 2)
- GLP1R (glucagon like peptide 1 receptor)
- GLP2R (glucagon like peptide 2 receptor)
- GLRA1 (glycine receptor alpha 1)
- HIF1A (hypoxia inducible factor 1 subunit alpha)
- HPGD (15-hydroxyprostaglandin dehydrogenase)
- HSF1 (heat shock transcription factor 1)
- HSPG2 (heparan sulfate proteoglycan 2)
- HTR4 (5-hydroxytryptamine receptor 4)
- HUS1 (HUS1 checkpoint clamp component)
- IGF1 (insulin like growth factor 1)
- IGF1R (insulin like growth factor 1 receptor)
- IGFBP3 (insulin like growth factor binding protein 3)
- IL10 (interleukin 10)
- IL10RA (interleukin 10 receptor subunit alpha)
- IL17A (interleukin 17A)
- IL17F (interleukin 17F)
- IL6 (interleukin 6)
- INS (insulin)
- ITGA5 (integrin subunit alpha 5)
- ITGB4 (integrin subunit beta 4)
- KCNH2 (potassium voltage-gated channel subfamily H member 2)
- KDR (kinase insert domain receptor)
- KLF6 (KLF transcription factor 6)
- KLK3 (kallikrein related peptidase 3)
- KRIT1 (KRIT1 ankyrin repeat containing)
- LCT (lactase)
- LEP (leptin)
- LGALS3 (galectin 3)
- MAPT (microtubule associated protein tau)
- MCL1 (MCL1 apoptosis regulator, BCL2 family member)
- MECP2 (methyl-CpG binding protein 2)
- MME (membrane metalloendopeptidase)
- MMP1 (matrix metallopeptidase 1)
- MMP13 (matrix metallopeptidase 13)
- MTOR (mechanistic target of rapamycin kinase)
- MUC2 (mucin 2, oligomeric mucus/gel-forming)
- MUC5AC (mucin 5AC, oligomeric mucus/gel-forming)
- MUC6 (mucin 6, oligomeric mucus/gel-forming (gene/pseudogene))
- MYO1G (myosin IG)
- MYO5B (myosin VB)
- NFKB1 (nuclear factor kappa B subunit 1)
- NOD1 (nucleotide binding oligomerization domain containing 1)
- NOD2 (nucleotide binding oligomerization domain containing 2)
- NODAL (nodal growth differentiation factor)
- NOTCH1 (notch receptor 1)
- NR0B1 (nuclear receptor subfamily 0 group B member 1)
- OPRM1 (opioid receptor mu 1)
- PADI4 (peptidyl arginine deiminase 4)
- PAPOLG (poly(A) polymerase gamma)
- PEAK1 (pseudopodium enriched atypical kinase 1)
- PLA2G7 (phospholipase A2 group VII)
- PPARG (peroxisome proliferator activated receptor gamma)
- PPT1 (palmitoyl-protein thioesterase 1)
- PPT2 (palmitoyl-protein thioesterase 2)
- PRKCE (protein kinase C epsilon)
- PROKR1 (prokineticin receptor 1)
- PROKR2 (prokineticin receptor 2)
- PSENEN (presenilin enhancer, gamma-secretase subunit)
- PSIP1 (PC4 and SRSF1 interacting protein 1)
- PTEN (phosphatase and tensin homolog)
- PTPN1 (protein tyrosine phosphatase non-receptor type 1)
- PTPN11 (protein tyrosine phosphatase non-receptor type 11)
- RAD1 (RAD1 checkpoint DNA exonuclease)
- RAD9A (RAD9 checkpoint clamp component A)
- RBPJ (recombination signal binding protein for immunoglobulin kappa J region)
- RUVBL2 (RuvB like AAA ATPase 2)
- SCN2A (sodium voltage-gated channel alpha subunit 2)
- SCN5A (sodium voltage-gated channel alpha subunit 5)
- SCNN1D (sodium channel epithelial 1 subunit delta)
- SDC1 (syndecan 1)
- SERPINA1 (serpin family A member 1)
- SERPINA2 (serpin family A member 2 (gene/pseudogene))
- SLC6A4 (solute carrier family 6 member 4)
- SNCA (synuclein alpha)
- SPP1 (secreted phosphoprotein 1)
- SRC (SRC proto-oncogene, non-receptor tyrosine kinase)
- SRF (serum response factor)
- STAT3 (signal transducer and activator of transcription 3)
- STIM1 (stromal interaction molecule 1)
- STIM2 (stromal interaction molecule 2)
- TBX5 (T-box transcription factor 5)
- TLR1 (toll like receptor 1)
- TLR2 (toll like receptor 2)
- TLR6 (toll like receptor 6)
- TLR7 (toll like receptor 7)
- TLR9 (toll like receptor 9)
- TNF (tumor necrosis factor)
- TP53 (tumor protein p53)
- TP63 (tumor protein p63)
- TP73 (tumor protein p73)
- TRIM5 (tripartite motif containing 5)
- TXNIP (thioredoxin interacting protein)
- U2AF1L4 (U2 small nuclear RNA auxiliary factor 1 like 4)
- UBE2V1 (ubiquitin conjugating enzyme E2 V1)
- UBE2V2 (ubiquitin conjugating enzyme E2 V2)
- UBE4B (ubiquitination factor E4B)
- VEGFA (vascular endothelial growth factor A)
- WNT9A (Wnt family member 9A)
- YWHAZ (tyrosine 3-monooxygenase/tryptophan 5-monooxygenase activation protein zeta)
- ZNF143 (zinc finger protein 143)
